Clostridium botulinum B str. Eklund 17B (NRP): curated Gene Ontology annotations
Source: UniProt-GOA
Evidence codes: ISS sequence or structural similarity

glycerol kinase activity (molecular function, GO:0004370)
- glpK (Glycerol kinase): enables, ISS

glycerol metabolic process (biological process, GO:0006071)
- glpK: involved in, ISS
